Organism: Homo sapiens
Source: Enrichr library GWAS Catalog 2025
Set type: genes mapped to variants associated with a trait
Resource: https://www.ebi.ac.uk/gwas

Genes (88):
ACO2, APOC1, APOE, ARB2A, ATP1A3, BAZ1B, BCL7B, CADPS, CBX5, CCDC134, CCDC171, CNOT4, CNTN2, COPZ1, CPLANE1, CRAT, CSDC2, DEDD2, DESI1, DOLPP1, DSTYK, EOGT, ERF, FGF21, FUT1,
FUT2, FZD9, GBE1, GRIK5, GSK3A, H1-3, H1-4, H2AC6, H2AC7, H2AC8, H2BC5, H2BC9, H3C4, H3C6, H3C7, H4C4, H4C5, H4C6, H4C7, HNRNPA1, IER5L, IZUMO1, KIRREL3, KLHDC8A, LARP7,
LIME1, MAMSTR, MEI1, MIGA2, MLXIPL, NECTIN2, NEGR1, NEUROG2, NFE2, NIPBL, NUAK2, NUP155, NUP205, PHF5A, PMM1, POLR3H, POU2F2, PTPA, RASIP1, RBBP5, RIMS4, SEC16B, SLC2A4RG, SNU13, TBL2,
TEF, TMCC2, TMF1, TNRC6B, TOB2, TOMM40, UBA3, WDR70, XRCC6, ZBTB46, ZC3H7B, ZNF526, ZNF574

Gene list: MEAT-RELATED DIET
